Disease: acquired thrombocytopenia
Species: Homo sapiens
Database: Alliance of Genome Resources disease annotations
Identifier: DOID:11126
Synonyms: secondary thrombocytopenia
Parent terms: is a thrombocytopenia
Evidence codes: IAGP association of genotype and phenotype; IDA direct assay; IEA electronic annotation; IEP expression pattern

Associated genes (11):
- ABCC2 (ATP binding cassette subfamily C member 2): implicated, IAGP PMID:20943283
- DPYD (dihydropyrimidine dehydrogenase): marker, IEP PMID:23064955 | implicated, IAGP PMID:19473056
- FCGR2A (Fc gamma receptor IIa): implicated, IAGP PMID:8772238
- FCGR3A (Fc gamma receptor IIIa): implicated, IAGP PMID:15191947
- GSTM1 (glutathione S-transferase mu 1): implicated, IAGP PMID:19786980
- IL10 (interleukin 10): implicated, IAGP PMID:22239992
- IL1A (interleukin 1 alpha): implicated, IDA PMID:8151314 | marker, IEP PMID:7666093
- IL1B (interleukin 1 beta): implicated, IDA PMID:1331350
- PECAM1 (platelet and endothelial cell adhesion molecule 1): implicated, IDA PMID:10942385
- PF4 (platelet factor 4): marker via orthology, IEA based on Pf4 (Rno)
- PF4V1 (platelet factor 4 variant 1): marker via orthology, IEA based on Pf4 (Rno)

Shown not to apply (1):
- IL10 : not implicated, IAGP PMID:22239992
